Organism: Danio rerio
Source: ZFIN single-gene phenotypes, by affected structure or process
Aspect: biological process

Genes whose perturbation gives this phenotype (2):
- ahi1 (Abelson helper integration site 1): (decreased process quality) zf106Tg + MO1-ahi1 ZDB-PUB-111013-17
- sox32 (SRY-box transcription factor 32): (disrupted) sox32<ta56/ta56> ZDB-PUB-991102-11

Further genes annotated to more specific terms (22):
- tbx16 (T-box transcription factor 16)
- tbxta (T-box transcription factor Ta)
- elmo1 (engulfment and cell motility 1 (ced-12 homolog, C. elegans))
- rac1b (Rac family small GTPase 1b)
- tdgf1 (teratocarcinoma-derived growth factor 1)
- tsc1a (TSC complex subunit 1a)
- prkci (protein kinase C, iota)
- ezrb (ezrin b)
- anks3 (ankyrin repeat and sterile alpha motif domain containing 3)
- pkd2
- inpp5e (inositol polyphosphate-5-phosphatase E)
- stx16 (syntaxin 16)
- wt1a (WT1 transcription factor a)
- hdac5 (histone deacetylase 5)
- pdx1 (pancreatic and duodenal homeobox 1)
- septin15 (septin 15)
- yap1 (Yes1 associated transcriptional regulator)
- sim1a (SIM bHLH transcription factor 1a)
- fn1a (fibronectin 1a)
- llgl2 (LLGL scribble cell polarity complex component 2)
- efhc2 (EF-hand domain containing 2)
- camk2g1 (calcium/calmodulin dependent protein kinase II gamma 1)

Phenotype: kidney morphogenesis
Morphogenesis of a kidney. A kidney is an organ that filters the blood and excretes the end products of body metabolism in the form of urine.
Identifier: GO:0060993
Parent terms: is a animal organ morphogenesis; part of kidney development
Child terms with annotated genes: nephron morphogenesis (7); pronephros morphogenesis (19)
